Organism: Homo sapiens
Source: DoRothEA, low-confidence levels D and E
Confidence scale: A (highest, curated) to E (lowest, predicted from motifs or co-expression)

Confidence E, positive mode of regulation (147):
FAM228B TBCEL ZNF736 ZNF280C PHF11 KLHDC1 CEP120 NBPF12 LRIG2 ZNF721 XPA ZNF829 SENP6 ZNF585A ZNF234 ZNF850 ZNF225 RFX7 THAP6 G2E3 ZNF510 ZFP14 ZNF75A COG1 UPF3A
PEX1 ZNF529 ZNF419 ZNF235 RUFY2 ZNF439 CEP57 ZDHHC17 POLI ZNF260 ZNF383 ZNF566 TNKS PPIP5K2 ANGEL2 CTDSPL2 MEIOC FAM76A POC5 CARF ZMYM4 UBP1 C17orf75 ZNF571 MBTD1
ZNF502 ZNF226 ZNF333 ZFP30 MTF2 ZNF585B ZNF420 ACVR2A ZZZ3 RBM26 ZMYM6 ZNF224 EDRF1 FBXO3 ZNF7 GOLGA8N ZNF570 COX8A NAA16 RBAK ZNF302 DNAJB14 ZNF606 ZNF418 ZNF773
SENP7 EPC1 DPP8 TOGARAM1 ZNF567 VAMP4 RRAGB ZNF527 SCAF8 ZNF596 ALG10B HNRNPA1L2 ZNF677 CLASP2 ZBED5 ZNF568 TEX10 ZFP28 ERCC3 HAUS3 ZNF354C KPNA5 ZNF354B ZNF791 WDR33
GPALPP1 NR2C1 TBP U2SURP GPATCH1 RAB2B FANCM ZKSCAN8 ZNF875 MTX3 KIAA1328 ZNF432 TARS3 MFSD8 GTF2IRD2B CDK13 CAPRIN2 ZNF256 ZNF136 ZNF569 RCOR3 ZNF530 PAN3 SH3YL1 KMT5B
COA5 TCERG1 ZNF26 SMAD4 ZNF84 PMS1 NBPF11 ZNF382 ZNF790 ZNF322 TENT2 APPBP2 ZCCHC4 RIF1 ZNF549 TRAPPC2 ZNF251 PPWD1 DCUN1D2 CRBN SUPV3L1 BCLAF3

Transcription factor: ZNF461 (zinc finger protein 461)
